phosphatidylcholine metabolic process
Sus scrofa, Gene Ontology annotations

The chemical reactions and pathways involving phosphatidylcholines, any of a class of glycerophospholipids in which the phosphatidyl group is esterified to the hydroxyl group of choline. They are important constituents of cell membranes.

Identifier: GO:0046470
Synonyms: phosphatidylcholine metabolism
Parent terms: is a glycerophospholipid metabolic process
Child terms with annotated genes: phosphatidylcholine biosynthetic process (10); phosphatidylcholine catabolic process (8); phosphatidylcholine acyl-chain remodeling (8); phosphatidylethanolamine acyl-chain remodeling (5)
Aspect: biological process
Evidence codes: IBA biological aspect of ancestor; IDA direct assay; IEA electronic annotation; ISS sequence or structural similarity

Genes annotated directly (2):
- PLA2G1B (phospholipase A2 group IB): involved in, IDA PMID:17603006; IBA; IEA
- LCAT (lecithin-cholesterol acyltransferase): involved in, IEA; ISS

Genes annotated directly: involved in, IBA (6):
- A0A5G2R3N8
- OC90 (otoconin 90)
- P04416
- PLA2G2C (phospholipase A2 group IIC)
- PLA2G2F (phospholipase A2 group IIF)
- PLA2G5 (phospholipase A2 group V)

Genes annotated directly: involved in, IEA (6):
- ABCA3 (ATP binding cassette subfamily A member 3)
- APOA4 (apolipoprotein A4)
- PLA2G3 (phospholipase A2 group III)
- PLAAT1 (phospholipase A and acyltransferase 1)
- PNPLA6 (patatin like phospholipase domain containing 6)
- PON1 (paraoxonase 1)

Genes annotated directly: involved in, IBA; IEA (6):
PLA2G15 PLA2G2D PLA2G2E PLA2G10 PLA2G2A ABHD3

Further genes annotated to more specific terms (21):
MBOAT7, PEMT, MBOAT2, PNPLA7, CHKB, NR1H3, CHKA, PNPLA8, GPAT4, LPCAT4, LPCAT2, PCYT1A, ENPP2, CHPT1, GDPD3, LPCAT1, PLA2G6, CEPT1, LPGAT1, PCYT1B, LPCAT3
